Organism: Rattus norvegicus
Source: Rat Genome Database disease ontology annotations
Further genes annotated only to more specific terms: 466
Evidence codes: IDA direct assay; IEP expression pattern; IMP mutant phenotype; ISO sequence orthology

Genes annotated directly (25):
- Abcc4 (ATP binding cassette subfamily C member 4): ISO from CTD PMID:29382564
- Akr1b1 (aldo-keto reductase family 1 member B1): ISO from CTD PMID:25304492
- Aldh2 (aldehyde dehydrogenase 2 family member): ISO from CTD PMID:23500772
- Bdkrb1 (bradykinin receptor B1): ISO PMID:20479236
- Bdkrb2 (bradykinin receptor B2): ISO PMID:20479236
- Casp9 (caspase 9): treatment, IEP PMID:24252320
- Cyp2c11 (cytochrome P450, subfamily 2, polypeptide 11): ISO PMID:15963101
- Enpp1 (ectonucleotide pyrophosphatase/phosphodiesterase 1): ISO PMID:21282363
- Ghrl (ghrelin and obestatin prepropeptide): ISO PMID:18025762
- Hdac4 (histone deacetylase 4): ISO from CTD PMID:35554780
- Hif1a (hypoxia inducible factor 1 subunit alpha): ISO from CTD PMID:26073000
- Hp (haptoglobin): ISO from CTD PMID:19769483
- Mir126a (microRNA 126a): ISO PMID:27696070
- Mir140 (microRNA 140): ISO from CTD PMID:32062618
- Mir26a1 (microRNA 26a-1): ISO from CTD PMID:35554780
- Muc1 (mucin 1, cell surface associated): IEP PMID:23977093
- Nr0b2 (nuclear receptor subfamily 0, group B, member 2): ISO from CTD PMID:29382564
- Pln (phospholamban): IEP PMID:23443767
- Pon1 (paraoxonase 1): ISO from CTD PMID:19003935
- Prkaa1 (protein kinase AMP-activated catalytic subunit alpha 1): IDA PMID:21548839
- Slc10a2 (solute carrier family 10 member 2): ISO from CTD PMID:29382564
- Slc51a (solute carrier family 51 member A): ISO from CTD PMID:29382564
- Slc51b (SLC51 subunit beta): ISO from CTD PMID:29382564
- Slc9a1 (solute carrier family 9 member A1): IMP PMID:18057998
- Vegfa (vascular endothelial growth factor A): ISO from CTD PMID:26073000

Shown not to apply (1):
- Glo1 (glyoxalase 1)

Disease: Diabetes Complications
Conditions or pathological processes associated with the disease of diabetes mellitus. Due to the impaired control of BLOOD GLUCOSE level in diabetic patients, pathological processes develop in numerous tissues and organs including the EYE, the KIDNEY, the BLOOD VESSELS, and the NERVE TISSUE.
Identifier: DOID:9002661
Synonyms: Complications of Diabetes Mellitus; Diabetes Complication; Diabetes Mellitus Complication; Diabetes Mellitus Complications; Diabetes-Related Complication; Diabetes-Related Complications
Parent terms: is a diabetes mellitus
Child terms with annotated genes: diabetic encephalopathy (8); diabetic angiopathy (206); diabetic cataract (1); diabetic ketoacidosis (9); Mauriac Syndrome (1); Diabetic Nephropathies (294); Fetal Macrosomia (11); Diabetic Cystopathy (3); Diabetic Cardiomyopathies (64); Diabetic Embryopathy (1); diabetic neuropathy (81)
